Organism: Homo sapiens
Source: miEAA, NPInter precursor

microRNAs (2):
hsa-mir-107, hsa-mir-24-1

microRNA set: RP1-170O19.20
